# Dysphonia

Organism: Homo sapiens
Source: Enrichr library DisGeNET
Set type: genes associated with a disease
Resource: https://www.disgenet.org

Genes (31):
- ABCB6 (ATP binding cassette subfamily B member 6 (LAN blood group))
- AR (androgen receptor)
- BIN1 (bridging integrator 1)
- CACNA1B (calcium voltage-gated channel subunit alpha1 B)
- DGUOK (deoxyguanosine kinase)
- EDA (ectodysplasin A)
- FH (fumarate hydratase)
- FLNC (filamin C)
- FTL (ferritin light chain)
- INPP5K (inositol polyphosphate-5-phosphatase K)
- KIF1B (kinesin family member 1B)
- MATR3 (matrin 3)
- MAX (MYC associated transcriptional regulator X)
- MDH2 (malate dehydrogenase 2)
- MGME1 (mitochondrial genome maintenance exonuclease 1)
- PANK2 (pantothenate kinase 2)
- POLG (DNA polymerase gamma, catalytic subunit)
- RET (ret proto-oncogene)
- SDHA (succinate dehydrogenase complex flavoprotein subunit A)
- SDHAF2 (succinate dehydrogenase complex assembly factor 2)
- SDHB (succinate dehydrogenase complex iron sulfur subunit B)
- SDHC (succinate dehydrogenase complex subunit C)
- SDHD (succinate dehydrogenase complex subunit D)
- SIL1 (SIL1 nucleotide exchange factor)
- SLC5A7 (solute carrier family 5 member 7)
- TMEM127 (transmembrane protein 127)
- TTC19 (tetratricopeptide repeat domain 19)
- TUBB3 (tubulin beta 3 class III)
- TUBB4A (tubulin beta 4A class IVa)
- TWNK (twinkle mtDNA helicase)
- VHL (von Hippel-Lindau tumor suppressor)
